Organism: Homo sapiens
Source: DSigDB
Evidence: text mining of abstracts

Genes named with it (15):
- ACP2 (acid phosphatase 2, lysosomal): PMID 21821827, 19902968, 21324179, 24503482, 24503482, 24503482
- APRT (adenine phosphoribosyltransferase): PMID 21739265, 21773791, 23036087, 23483923, 23865613
- ATP8A2 (ATPase phospholipid transporting 8A2): PMID 21586361, 19699703, 19714366, 22991416, 24028217, 22673622
- GALE (UDP-galactose-4-epimerase): PMID 24120348, 24578239, 24578239, 22487100, 21663774, 22342090
- GCK (glucokinase): PMID 23584237, 19714366, 24796882, 23454545, 23707255, 22649065
- GLUD1 (glutamate dehydrogenase 1): PMID 21637578, 20208157, 20057075, 20057075, 21979093, 21502315
- GPR17 (G protein-coupled receptor 17): PMID 23288840, 23022311, 20148890, 23908386, 21531793, 21531793
- GYPE (glycophorin E (MNS blood group)): PMID 20305274, 24459244, 23615906, 23561849, 23561849, 21889501
- HRH4 (histamine receptor H4): PMID 24048691, 20345417, 19699703, 23828566, 23828566, 21821827
- MYB (MYB proto-oncogene, transcription factor): PMID 22070454, 20951056, 24914811, 23029391, 20183921, 23774374
- NDUFA5 (NADH:ubiquinone oxidoreductase subunit A5): PMID 21502315, 21984906, 20847005, 22023070, 21739265, 21536136
- P2RY2 (purinergic receptor P2Y2): PMID 24048691, 23828566, 22991416, 20806016, 24138077, 20649592
- POMGNT2 (protein O-linked mannose N-acetylglucosaminyltransferase 2 (beta 1,4-)): PMID 22742596, 21835921, 22342090, 21267505, 20693356, 21318353
- UGCG (UDP-glucose ceramide glucosyltransferase): PMID 23485465, 19826105, 19826105, 24977484, 21538359, 21325339
- WDTC1 (WD and tetratricopeptide repeats 1): PMID 23196182, 22991416, 24028217, 21739265, 23036087, 24092883

Compound: UDPglucose
